Gene set: PMC8455365-mmc2.xlsx-Comparison-38 Elements Included Exclusively In B1 UP
Species: Homo sapiens
Database: Enrichr library Rummagene signatures
Study: PMC8455365
Set type: gene sets mined from supplementary tables of open-access papers
Resource: https://rummagene.com/

Labelled up (37):
PIPOX, FFAR4, CARD11, OTOP3, NIBAN1, UGT1A9, FAIM, GAD1, ANKRD13B, FGL2, IL7, UQCRHL, UGT1A1, PALM2AKAP2, SLC9B2, PBX2, CCL5, TCTA, CCDC170, UQCRH, KCNAB3, MVB12B, PTPN13, UGT1A10, SLFN5,
CTTNBP2, NCF4, UGT1A7, MUC1, ENPP7, SLC7A6, SAMD9L, ZNF169, BST2, H2AC7, UGT1A8, VSNL1
